Calcium release-activated calcium channel (CRAC)
Drosophila melanogaster, FlyBase gene groups

Identifier: FBgg0000592
Parent terms: subgroup of Calcium-activated ion channels (CAACT); subgroup of Calcium channel subunits (CAC)

Members (2):
- Orai (orai)
- Stim (Stromal interaction molecule)
